Gene set: KIF2B
Species: Homo sapiens
Database: Enrichr library BioPlex 2017
Set type: proteins that physically interact with the named protein or belong to its complex
Resource: http://bioplex.hms.harvard.edu/

Genes (41):
ANAPC16 ANKRD52 ASB6 BACH1 C4orf46 CCDC22 CCDC93 CDC16 CDC23 CDC26 CDC27 CEP170 CEP170B CFAP410 COMMD1 COMMD2 COMMD3 COMMD6 COMMD8 DAPK3 DSN1 FEM1B HOMER1 KIF18B KIF2C
KLC1 KLC4 MIS12 NEK1 POLR2J SAV1 SIKE1 SPC24 SPC25 STK3 STK4 TMEM164 TXLNA TXLNG VPS8 WDR62
